pathological gambling
Mus musculus, Alliance of Genome Resources disease annotations

An impulse control disorder that involves the uncontrollable impulse to gamble, irrespective of the interference the behaviour has on the individual's life.

Identifier: DOID:12399
Synonyms: compulsive gambling; gambling; pathologic gambling
Parent terms: is a impulse control disorder
Evidence codes: IEA electronic annotation

Associated genes (3):
- Htr2a (5-hydroxytryptamine (serotonin) receptor 2A): implicated via orthology, IEA based on HTR2A (Hsa)
- Comt (catechol-O-methyltransferase): implicated via orthology, IEA based on COMT (Hsa)
- Drd4 (dopamine receptor D4): implicated via orthology, IEA based on DRD4 (Hsa)
